SRGAP2B (Homo sapiens): relations recorded in curated interaction databases

SRGAP2B interacts with APEX1 (BioGRID) [PMID 28986522]; FAM161B (IntAct/BioGRID) [PMID 32296183]; PALS1 (IntAct/BioGRID) [PMID 32296183]; SCML2 (IntAct/BioGRID) [PMID 32296183]; SPG21 (IntAct/BioGRID) [PMID 32296183]; TRIM67 (BioGRID) [PMID 36215168]; USP20 (BioGRID) [PMID 32296183]; WASHC3 (IntAct/BioGRID) [PMID 32296183]; ZNF655 (IntAct/BioGRID) [PMID 32296183].